HP_FALLS
Homo sapiens, MSigDB 2026.2.Hs, Human Phenotype Ontology

Falls

Exact source: HP:0002527

Members (59):
ORAI1, RFC4, HSPB8, RAB32, ACBD5, DNM1, NEFL, VPS13A, CHD2, VPS13C, SLC25A21, LRAT, CERS1, FDXR, TTN, ACTA1, PTS, SET, CACNA1A, DMD, CUX2, NEB, ATP13A2, NKX2-1, RTN2,
FXN, LMOD3, GNB2, RAPSN, SEL1L, PDE2A, KLHL40, FA2H, RNU4-2, SACS, SPTBN1, ATP6AP2, OGDH, POPDC3, NDUFS8, MAPK10, MYH7, SDHB, DAB1, JKAMP, DNA2, SCN1A, GABRB3, GTF2H4, ALDH18A1,
ARHGAP19, TPM2, DOT1L, KLHL41, MAPT, GAN, MAL, RNU2-2, PRKAR1B
